Disease: major depressive disorder
Species: Mus musculus
Database: Rat Genome Database disease ontology annotations
Description: A depressive disorder that is characterized by at least two weeks of loss of interest or pleasure in normally enjoyable activities or depressed mood along with additional cognitive or somatic impairments such as appetite or weight changes, sleep difficulties, psychomotor agitation or retardation, fatigue or loss of energy, diminished ability to think or concentrate, feelings of worthlessness or excessive guilt, and suicidality.
Identifier: DOID:1470
Synonyms: involutional depression; involutional melancholia; involutional paraphrenia; involutional paraphrenias; involutional psychoses; involutional psychosis
Parent terms: is a depressive disorder
Child terms with annotated genes: melancholic depression (7)
Evidence codes: IAGP association of genotype and phenotype; ISO sequence orthology

Genes annotated directly (70):
- Adcy3 (adenylate cyclase 3): IAGP from MouseDO; ISO PMID:21042317; ISO PMID:25226551
- Apoa1 (apolipoprotein A-I): susceptibility, ISO PMID:20580919
- Apoa4 (apolipoprotein A-IV): ISO PMID:20580919
- Arrb1 (arrestin, beta 1): severity, ISO PMID:15514408
- Atosb (atos homolog B): ISO PMID:25226551
- Bdnf (brain derived neurotrophic factor): ISO PMID:21803060
- Ca1 (carbonic anhydrase 1): IAGP from MouseDO
- Cacna1c (calcium channel, voltage-dependent, L type, alpha 1C subunit): ISO from CTD PMID:28696432
- Cadm1 (cell adhesion molecule 1): ISO PMID:25226551
- Calm2 (calmodulin 2): ISO PMID:22885997
- Cat (catalase): ISO from CTD PMID:20471444
- Chrm2 (cholinergic receptor, muscarinic 2, cardiac): ISO PMID:12116189; ISO PMID:19103464
- Chrnb3 (cholinergic receptor, nicotinic, beta polypeptide 3): ISO PMID:28420875
- Cntnap2 (contactin associated protein-like 2): susceptibility, ISO PMID:23123147
- Crhr1 (corticotropin releasing hormone receptor 1): ISO from CTD PMID:23529111
- Crtc1 (CREB regulated transcription coactivator 1): IAGP from MouseDO
- Ctnnd2 (catenin delta 2): susceptibility, ISO PMID:24256404
- Cyp2d22 (cytochrome P450, family 2, subfamily d, polypeptide 22): treatment, ISO PMID:34117140
- Dgka (diacylglycerol kinase, alpha): ISO PMID:25226551
- Disc1 (disrupted in schizophrenia 1): ISO PMID:15657124 | susceptibility, ISO PMID:16959794
- Dusp1 (dual specificity phosphatase 1): ISO PMID:20953200
- Edn1 (endothelin 1): ISO from CTD PMID:29175309
- Eif4b (eukaryotic translation initiation factor 4B): ISO PMID:21635931
- Fkbp5 (FK506 binding protein 5): ISO from CTD; ISO from ClinVar; ISO from OMIM | susceptibility, ISO PMID:20090668
- Foxp2 (forkhead box P2): ISO PMID:22404659
- Frem3 (Fras1 related extracellular matrix protein 3): ISO from CTD PMID:26441752
- Gad1 (glutamate decarboxylase 1): ISO from CTD PMID:15560956
- Gad2 (glutamic acid decarboxylase 2): ISO from CTD PMID:15560956
- Gal (galanin and GMAP prepropeptide): ISO from CTD PMID:27940914
- Galr1 (galanin receptor 1): ISO from CTD PMID:27940914
- Galr2 (galanin receptor 2): ISO from CTD PMID:27940914
- Galr3 (galanin receptor 3): ISO from CTD PMID:27940914
- Gata1 (GATA binding protein 1): ISO PMID:22885997
- Hspa1a (heat shock protein family A (Hsp70) member 1A): ISO PMID:17428599
- Hspa1l (heat shock protein 1-like): ISO PMID:17428599
- Htr1b (5-hydroxytryptamine (serotonin) receptor 1B): sexual dimorphism, ISO PMID:28923721 | susceptibility, ISO PMID:12496953
- Htr2a (5-hydroxytryptamine (serotonin) receptor 2A): ISO from CTD | susceptibility, ISO from OMIM
- Htr2c (5-hydroxytryptamine (serotonin) receptor 2C): treatment, ISO PMID:16005997
- Ifi44l (interferon-induced protein 44 like): ISO from CTD PMID:29175309
- Il10 (interleukin 10): ISO PMID:30734130
- Il2 (interleukin 2): ISO from CTD PMID:12635532
- Il3 (interleukin 3): ISO PMID:20479761
- Il5 (interleukin 5): ISO PMID:22230487
- Il6 (interleukin 6): ISO PMID:30734130
- Isg15 (ISG15 ubiquitin-like modifier): ISO from CTD PMID:29175309
- Marcks (myristoylated alanine rich protein kinase C substrate): ISO PMID:25226551
- Mc1r (melanocortin 1 receptor): ISO PMID:21052032
- Med12 (mediator complex subunit 12): ISO PMID:12216017
- Mpo (myeloperoxidase): ISO from CTD PMID:20471444
- Nos1 (nitric oxide synthase 1, neuronal): ISO PMID:25001963
- Npy2r (neuropeptide Y receptor Y2): ISO PMID:27584037
- Nr3c1 (nuclear receptor subfamily 3, group C, member 1): ISO PMID:18246526
- Nr4a1 (nuclear receptor subfamily 4, group A, member 1): ISO from CTD PMID:29175309
- Nrg1 (neuregulin 1): ISO PMID:29295823
- Ntrk2 (neurotrophic tyrosine kinase, receptor, type 2): ISO PMID:19844206; ISO PMID:21223646 | severity, ISO PMID:20124106
- Pawr (pro-apoptotic WT1 regulator): ISO PMID:20067857
- Pdyn (prodynorphin): ISO PMID:24231353; ISO PMID:35271823
- Psme1 (proteasome (prosome, macropain) activator subunit 1 (PA28 alpha)): ISO PMID:25226551
- Pten (phosphatase and tensin homolog): ISO PMID:12969265
- Raph1 (Ras association (RalGDS/AF-6) and pleckstrin homology domains 1): ISO PMID:25226551
- Reln (reelin): ISO from CTD PMID:11126396
- Slc5a7 (solute carrier family 5 (choline transporter), member 7): ISO PMID:28420875
- Slc6a4 (solute carrier family 6 (neurotransmitter transporter, serotonin), member 4): ISO from CTD PMID:16055263 | susceptibility, ISO PMID:19844206 | treatment, ISO PMID:12955294; ISO PMID:15812265; ISO PMID:24679990; 1 more
- Sod2 (superoxide dismutase 2, mitochondrial): ISO from CTD PMID:20471444
- Syn1 (synapsin I): ISO PMID:22885997
- Tac1 (tachykinin 1): ISO from CTD PMID:15845098
- Tent5a (terminal nucleotidyltransferase 5A): ISO PMID:25226551
- Tlr7 (toll-like receptor 7): ISO PMID:25226551
- Tph2 (tryptophan hydroxylase 2): ISO from CTD; ISO PMID:19734157; ISO PMID:21182896 | susceptibility, ISO from OMIM
- Xdh (xanthine dehydrogenase): ISO from CTD PMID:20471444

Shown not to apply (3):
- Foxp2 : no association, ISO PMID:22404659
- Slc6a4 : no association, ISO PMID:12872203
- Tph2 : no association, ISO PMID:17251907

Further genes annotated to more specific terms (4):
- Gabrd (gamma-aminobutyric acid (GABA) A receptor, subunit delta)
- Hap1 (huntingtin-associated protein 1)
- Morc1 (microrchidia 1)
- Tph1 (tryptophan hydroxylase 1)
